CERALASERTIB
Homo sapiens, DGIdb

Targets (6):
- TP53 (tumor protein p53): CGI, JAX-CKB
- IDH2 (isocitrate dehydrogenase (NADP(+)) 2): JAX-CKB
- IDH1 (isocitrate dehydrogenase (NADP(+)) 1): JAX-CKB
- ATR (ATR checkpoint kinase): inhibitor; ChEMBL, GuideToPharmacology, JAX-CKB, TTD
- ATM (ATM serine/threonine kinase): CGI, JAX-CKB
- FBXW7 (F-box and WD repeat domain containing 7): JAX-CKB
